# glyoxylate oxidase activity

Organism: Canis lupus familiaris
Source: Gene Ontology annotations
Aspect: molecular function
Evidence codes: IEA electronic annotation

Catalysis of the reaction: glyoxylate + H2O + O2 = H2O2 + H+ + oxalate.

Genes annotated directly (1):
- HAO1 (hydroxyacid oxidase 1): enables, IEA

Identifier: GO:0047969
Parent terms: is a oxidoreductase activity, acting on the aldehyde or oxo group of donors, oxygen as acceptor
